Testis Reperfusion Injury
Homo sapiens, Rat Genome Database disease ontology annotations

Adverse functional, metabolic, or structural changes in ischemic tissues resulting from the restoration of blood flow to the testes, including swelling; hemorrhage; necrosis; and damage from free radicals.

Identifier: DOID:9001390
Synonyms: Testicular Ischemia-Reperfusion Injury; Testicular Reperfusion Injury; Testis Ischemia-Reperfusion Injury
Parent terms: is a testicular disease; is a Reperfusion Injury
Evidence codes: ISO sequence orthology

Genes annotated directly (12):
- BCL2 (BCL2 apoptosis regulator): ISO PMID:26754107
- APAF1 (apoptotic peptidase activating factor 1): treatment, ISO PMID:27748062
- MAPK3 (mitogen-activated protein kinase 3): treatment, ISO PMID:15944243
- BAX (BCL2 associated X, apoptosis regulator): ISO PMID:26754107
- CASP9 (caspase 9): ISO PMID:26754107
- CASP3 (caspase 3): ISO PMID:26754107
- NOS3 (nitric oxide synthase 3): ISO PMID:18205898
- HIF1A (hypoxia inducible factor 1 subunit alpha): ISO PMID:12193413
- XDH (xanthine dehydrogenase): treatment, ISO PMID:23769121
- HMOX1 (heme oxygenase 1): treatment, ISO PMID:23142244
- UCHL5 (ubiquitin C-terminal hydrolase L5): ISO PMID:24189580
- MAPK1 (mitogen-activated protein kinase 1): treatment, ISO PMID:15944243
